Organism: Homo sapiens
Source: Harmonizome dataset Pathway Commons Protein-Protein Interactions
Set type: interacting protein
Association: protein-protein associations from low-throughput or high-throughput protein-protein interaction data
Measurement: association by data aggregation

Genes (1):
- TAF1 (TATA-box binding protein associated factor 1)

Gene list: SLC17A3
solute carrier family 17 (organic anion transporter), member 3. The protein encoded by this gene is a voltage-driven transporter that excretes intracellular urate and organic anions from the blood into renal tubule cells. Two transcript variants encoding different isoforms have been found for this gene. The longer isoform is a plasma membrane protein with transporter activity while the shorter isoform localizes to the endoplasmic reticulum. [provided by RefSeq, Aug 2012] (NCBI Entrez Gene Database, 10786)
Link: http://www.ncbi.nlm.nih.gov/gene/10786
